Organism: Homo sapiens
Source: Enrichr library Orphanet Augmented 2021
Set type: genes associated with a disease
Resource: http://www.orphadata.org/

Genes (101):
- DOT1L (DOT1 like histone lysine methyltransferase)
- EP400 (E1A binding protein p400)
- ELAVL1 (ELAV like RNA binding protein 1)
- AP3D1 (adaptor related protein complex 3 subunit delta 1)
- LARP1 (La ribonucleoprotein 1, translational regulator)
- RAC3 (Rac family small GTPase 3)
- MLLT1 (MLLT1 super elongation complex subunit)
- SAFB (scaffold attachment factor B)
- SOX12 (SRY-box transcription factor 12)
- SREBF2 (sterol regulatory element binding transcription factor 2)
- CAD (carbamoyl-phosphate synthetase 2, aspartate transcarbamylase, and dihydroorotase)
- MEX3A (mex-3 RNA binding family member A)
- CEP131 (centrosomal protein 131)
- SNRNP200 (small nuclear ribonucleoprotein U5 subunit 200)
- EIF4G1 (eukaryotic translation initiation factor 4 gamma 1)
- SCRIB (scribble planar cell polarity protein)
- CARM1 (coactivator associated arginine methyltransferase 1)
- SMARCC1 (SWI/SNF related BAF chromatin remodeling complex subunit C1)
- CBARP (CACN subunit beta associated regulatory protein)
- CHTF18 (chromosome transmission fidelity factor 18)
- TMEM201 (transmembrane protein 201)
- NSD2 (nuclear receptor binding SET domain protein 2)
- PRR12 (proline rich 12)
- VARS1 (valyl-tRNA synthetase 1)
- CTXN1 (cortexin 1)
- CHERP (calcium homeostasis endoplasmic reticulum protein)
- AMH (anti-Mullerian hormone)
- WIZ (WIZ zinc finger)
- POLR1A (RNA polymerase I subunit A)
- CPSF1 (cleavage and polyadenylation specific factor 1)
- KDM1A (lysine demethylase 1A)
- SPTBN2 (spectrin beta, non-erythrocytic 2)
- UBAP2L (ubiquitin associated protein 2 like)
- RBM10 (RNA binding motif protein 10)
- MAZ (MYC associated zinc finger protein)
- SRRT (serrate, RNA effector molecule)
- PELP1 (proline, glutamate and leucine rich protein 1)
- ANKRD13B (ankyrin repeat domain 13B)
- CIZ1 (CDKN1A interacting zinc finger protein 1)
- FBXL19 (F-box and leucine rich repeat protein 19)
- LMNB2 (lamin B2)
- DNMT1 (DNA methyltransferase 1)
- CELSR2 (cadherin EGF LAG seven-pass G-type receptor 2)
- KHSRP (KH-type splicing regulatory protein)
- SMARCA4 (SWI/SNF related BAF chromatin remodeling complex subunit ATPase 4)
- CSNK1E (casein kinase 1 epsilon)
- NUCLEOLIN (nucleolin multifunctional protein)
- ZC3H7B (zinc finger CCCH-type containing 7B)
- HCFC1 (host cell factor C1)
- RAD54L (RAD54 like)
- FAM171A2 (family with sequence similarity 171 member A2)
- TEDC2 (tubulin epsilon and delta complex 2)
- ATAD3A (ATPase family AAA domain containing 3A)
- CHAF1A (chromatin assembly factor 1 subunit A)
- FASN (fatty acid synthase)
- PRRC2B (proline rich coiled-coil 2B)
- MDC1 (mediator of DNA damage checkpoint 1)
- GTF3C1 (general transcription factor IIIC subunit 1)
- SETD1A (SET domain containing 1A, histone lysine methyltransferase)
- KLC2 (kinesin light chain 2)
- MTA1 (metastasis associated 1)
- SSRP1 (structure specific recognition protein 1)
- MYBBP1A (MYB binding protein 1a)
- GCN1 (GCN1 activator of EIF2AK4)
- PRRC2A (proline rich coiled-coil 2A)
- TRIM28 (tripartite motif containing 28)
- ERCC2 (ERCC excision repair 2, TFIIH core complex helicase subunit)
- PLK1 (polo like kinase 1)
- PARP1 (poly(ADP-ribose) polymerase 1)
- RCOR2 (REST corepressor 2)
- SMARCB1 (SWI/SNF related BAF chromatin remodeling complex subunit B1)
- EHMT2 (euchromatic histone lysine methyltransferase 2)
- INTS1 (integrator complex subunit 1)
- RECQL4 (RecQ like helicase 4)
- ZBTB12 (zinc finger and BTB domain containing 12)
- TONSL (tonsoku like, DNA repair protein)
- PFAS (phosphoribosylformylglycinamidine synthase)
- NT5DC2 (5'-nucleotidase domain containing 2)
- ZMYM3 (zinc finger MYM-type containing 3)
- TCOF1 (treacle ribosome biogenesis factor 1)
- BOP1 (BOP1 ribosomal biogenesis factor)
- CDT1 (chromatin licensing and DNA replication factor 1)
- CBX2 (chromobox 2)
- FOXK2 (forkhead box K2)
- ILF3 (interleukin enhancer binding factor 3)
- INCENP (inner centromere protein)
- SPINDOC (spindlin interactor and repressor of chromatin binding)
- TTLL12 (tubulin tyrosine ligase like 12)
- RABL6 (RAB, member RAS oncogene family like 6)
- NACC1 (nucleus accumbens associated 1)
- TNPO2 (transportin 2)
- TCF3 (transcription factor 3)
- SNAPC4 (small nuclear RNA activating complex polypeptide 4)
- CHD4 (chromodomain helicase DNA binding protein 4)
- UBE2O (ubiquitin conjugating enzyme E2 O)
- DNMT3B (DNA methyltransferase 3 beta)
- CDH24 (cadherin 24)
- LONP1 (lon peptidase 1, mitochondrial)
- THOP1 (thimet oligopeptidase 1)
- PKMYT1 (protein kinase, membrane associated tyrosine/threonine 1)
- EEF2 (eukaryotic translation elongation factor 2)

Gene set: SMARCA4-deficient sarcoma of thorax ORPHA:466962
